Compounds and their targets, DGIdb
Organism: Homo sapiens

(R)-DOI: HTR2C (agonist; GuideToPharmacology); HTR2B (agonist; GuideToPharmacology); HTR2A (agonist; GuideToPharmacology)
CARPHENAZINE MALEATE: HTR2C (inhibitor; ChEMBL); HTR2A (inhibitor; ChEMBL); DRD2 (inhibitor; ChEMBL)
LY334362: HTR2C (inhibitor; GuideToPharmacology)
FR260010: HTR2C (inhibitor; GuideToPharmacology)
AC-90179: HTR2C (inhibitor; GuideToPharmacology); HTR2A (inhibitor; GuideToPharmacology)
RS-102221: HTR2C (inhibitor; GuideToPharmacology); HTR2A (inhibitor; GuideToPharmacology); HTR2B (inhibitor; GuideToPharmacology)
SDZ SER-082: HTR2C (inhibitor; GuideToPharmacology); HTR2A (inhibitor; GuideToPharmacology); HTR2B (inhibitor; GuideToPharmacology)
RS-127445: HTR2C (inhibitor; GuideToPharmacology); HTR2B (inhibitor; GuideToPharmacology); HTR2A (inhibitor; GuideToPharmacology)
ALOSETRON: HTR3A (TEND, TTD, TdgClinicalTrial)
ADR-851: HTR3A (TTD)
LERISETRON: HTR3A (TTD)
ITASETRON: HTR3A (TTD)
RAMOSETRON: HTR3A (TTD)
AZASETRON: HTR3A (TTD)
ZATOSETRON MALEATE: HTR3A (TTD)
KB-6806: HTR3A (TTD)
AD04: HTR3A (TTD)
TAK-058: HTR3A (TTD)
PANCOPRIDE: HTR3A (TTD)
LINTOPRIDE: HTR3A (TTD); HTR4 (TTD)
ATI-17000: HTR3A (TTD); OPRL1 (TTD)
Palonosetron and fosnetupitant: HTR3A (TTD); TACR1 (TTD)
DOLASETRON MESYLATE: HTR3A (inhibitor; ChEMBL)
GRANISETRON HYDROCHLORIDE: HTR3A (inhibitor; ChEMBL)
CILANSETRON: HTR3A (inhibitor; ChEMBL, TTD, TdgClinicalTrial); HTR3B (inhibitor; ChEMBL)
6-BROMOTRYPTOPHANARGININE: HTR4 (DTC)
DSP-6952: HTR4 (TTD)
M-0004: HTR4 (TTD)
PF-885706: HTR4 (TTD)
YKP-GI: HTR4 (TTD)
SER-101: HTR4 (TTD)
R0-93877: HTR4 (TTD)
SB-207266A: HTR4 (TTD)
DA-6886: HTR4 (TTD)
USMARAPRIDE: HTR4 (TTD)
PRX-3140: HTR4 (TTD, TdgClinicalTrial)
TD-2749: HTR4 (TdgClinicalTrial)
PRX-03140: HTR4 (agonist; ChEMBL)
PRUCALOPRIDE SUCCINATE: HTR4 (agonist; ChEMBL)
FELCISETRAG: HTR4 (agonist; ChEMBL)
